Disease: Acute hepatitis
Species: Homo sapiens
Database: DisGeNET, all sources
UMLS: C0267797
Class: Disease or Syndrome

Score 0.1 to 0.3 (8):
NTHL1, FASLG, IL4, NOS2, TNF, TSC2, ATP7B, SLC25A15

Score below 0.1, mostly text-mined (54):
- GPT (glutamic--pyruvic transaminase)
- F2 (coagulation factor II, thrombin)
- HGF (hepatocyte growth factor)
- NTSR1 (neurotensin receptor 1)
- EXT1 (exostosin glycosyltransferase 1)
- IFNB1 (interferon beta 1)
- IFNG (interferon gamma)
- JUN (Jun proto-oncogene, AP-1 transcription factor subunit)
- GOLM1 (golgi membrane protein 1)
- NAT2 (N-acetyltransferase 2)
- ASL (argininosuccinate lyase)
- OPN1SW (opsin 1, short wave sensitive)
- CRK (CRK proto-oncogene, adaptor protein)
- MAPK14 (mitogen-activated protein kinase 14)
- CYP2E1 (cytochrome P450 family 2 subfamily E member 1)
- ACE (angiotensin I converting enzyme)
- CXCR3 (C-X-C motif chemokine receptor 3)
- GSTM1 (glutathione S-transferase mu 1)
- GSTT1 (glutathione S-transferase theta 1)
- NR4A1 (nuclear receptor subfamily 4 group A member 1)
- IGHG3 (immunoglobulin heavy constant gamma 3 (G3m marker))
- CXCL8 (C-X-C motif chemokine ligand 8)
- IL10 (interleukin 10)
- JUNB (JunB proto-oncogene, AP-1 transcription factor subunit)
- KLRC1 (killer cell lectin like receptor C1)
- NCAM1 (neural cell adhesion molecule 1)
- OPRM1 (opioid receptor mu 1)
- PCNA (proliferating cell nuclear antigen)
- MAPK1 (mitogen-activated protein kinase 1)
- MAPK8 (mitogen-activated protein kinase 8)
- CCL2 (C-C motif chemokine ligand 2)
- CCL4 (C-C motif chemokine ligand 4)
- SLC2A1 (solute carrier family 2 member 1)
- SYK (spleen associated tyrosine kinase)
- TGFA (transforming growth factor alpha)
- TLR2 (toll like receptor 2)
- TXN (thioredoxin)
- VDR (vitamin D receptor)
- AIMP2 (aminoacyl tRNA synthetase complex interacting multifunctional protein 2)
- NR0B2 (nuclear receptor subfamily 0 group B member 2)
- ADIPOQ (adiponectin, C1Q and collagen domain containing)
- GRAP2 (GRB2 related adaptor protein 2)
- ATG7 (autophagy related 7)
- AHSA1 (activator of HSP90 ATPase activity 1)
- RNF19A (ring finger protein 19A, RBR E3 ubiquitin protein ligase)
- POLDIP2 (DNA polymerase delta interacting protein 2)
- SLC17A5 (solute carrier family 17 member 5)
- IL17D (interleukin 17D)
- UGT1A9 (UDP glucuronosyltransferase family 1 member A9)
- MYDGF (myeloid derived growth factor)
- NLRP3 (NLR family pyrin domain containing 3)
- APLF (aprataxin and PNKP like factor)
- IL27 (interleukin 27)
- MIR223 (microRNA 223)
